signaling
Drosophila melanogaster, Gene Ontology annotations

The entirety of a process in which information is transmitted within a biological system. This process begins with an active signal and ends when a cellular response has been triggered.

Identifier: GO:0023052
Synonyms: biological signaling; signaling process; signalling
Parent terms: is a regulation of biological process
Child terms with annotated genes: signal transduction (1115); cell-cell signaling (259)
Aspect: biological process
Further genes annotated only to more specific terms: 1267
Evidence codes: IEA electronic annotation; TAS traceable author statement

Genes annotated directly (1):
- puc (puckered): involved in, TAS

Genes annotated directly: involved in, IEA (7):
vlc Abl mars wit put CaMKII wry
